Organism: Homo sapiens
Source: Harmonizome dataset GeneRIF Biological Term Annotations
Set type: biological term
Association: gene-biological term associations from literature-supported statements describing functions of genes
Measurement: association by literature curation

Genes (16):
DNMT1, FOXO3, IFNA1, IGBP1, KISS1R, MID1, PABPC1, PPP2CA, PTPA, RBL1, RBL2, SET, STAT1, STK3, TIPRL, UBR5

Gene set: pp2ac
